Disease: interstitial nephritis
Species: Mus musculus
Database: Alliance of Genome Resources disease annotations
Description: Inflammation of the interstitial tissue of the kidney. This term is generally used for primary inflammation of KIDNEY TUBULES and/or surrounding interstitium. For primary inflammation of glomerular interstitium, see GLOMERULONEPHRITIS. Infiltration of the inflammatory cells into the interstitial compartment results in EDEMA, increased spaces between the tubules, and tubular renal dysfunction.
Identifier: DOID:1063
Synonyms: interstitial nephritides; renal tubulo-interstitial disease; tubulointerstitial nephritides; tubulointerstitial nephritis
Parent terms: is a nephritis
Child terms with annotated genes: karyomegalic interstitial nephritis (1); pyelonephritis (16)
Evidence codes: IEA electronic annotation

Associated genes (9):
- Apoa1 (apolipoprotein A-I): implicated via orthology, IEA based on APOA1 (Hsa)
- Ccl11 (C-C motif chemokine ligand 11): marker via orthology, IEA based on CCL11 (Hsa)
- Ccl2 (C-C motif chemokine ligand 2): marker via orthology, IEA based on Ccl2 (Rno)
- Ccl7 (C-C motif chemokine ligand 7): marker via orthology, IEA based on Ccl7 (Rno)
- Crp (C-reactive protein, pentraxin-related): implicated via orthology, IEA based on CRP (Hsa)
- Edn1 (endothelin 1): marker via orthology, IEA based on Edn1 (Rno)
- Nfe2l2 (nuclear factor, erythroid derived 2, like 2): marker via orthology, IEA based on Nfe2l2 (Rno)
- Rnls (renalase, FAD-dependent amine oxidase): marker via orthology, IEA based on Rnls (Rno)
- Xdh (xanthine dehydrogenase): implicated via orthology, IEA based on Xdh (Rno)

Further genes annotated to more specific terms (16):
Ace, Ambp, B2m, Bmp7, Calca, Cfb, Cxcr1, Cxcr2, Cyb5a, Fan1, Il1rn, Il3, Pgf, Rbp4, Retn, Tlr1
